# mmu-miR-7680-3p

Organism: Mus musculus
Source: DIANA-TarBase v9

Targets supported by HITS-CLIP (13):
- Atxn1 (ataxin 1)
- Chd7 (chromodomain helicase DNA binding protein 7)
- Ehbp1l1 (EH domain binding protein 1-like 1)
- Galnt10 (polypeptide N-acetylgalactosaminyltransferase 10)
- Golph3 (golgi phosphoprotein 3)
- Itgb3 (integrin beta 3)
- Kdm6b (KDM1 lysine (K)-specific demethylase 6B)
- Pigm (phosphatidylinositol glycan anchor biosynthesis, class M)
- Srrm2 (serine/arginine repetitive matrix 2)
- Ube2d2a (ubiquitin-conjugating enzyme E2D 2A)
- Ube2o (ubiquitin-conjugating enzyme E2O)
- Zfp60 (zinc finger protein 60)
- Zfp800 (zinc finger protein 800)
